# ZFP1 (ZFP1 zinc finger protein)

Organism: Homo sapiens
Source: ChEA3 tissue library, all tissues
Content: genes co-expressed with the factor in samples of this tissue

Co-expressed genes (300):
NXPH1, MLLT11, RP11-382D8.3, GSTA4, NFIB, PFN2, NBEA, RO60, PHACTR3, NREP, REEP1, POU5F1P6, CBX5, MAP2, PGAP1, NEUROD6, DAB1, YWHAQ, FNBP1L, TUBA1A, RP1-290F12.3, STMN1, VSTM2A, GNG2, ATAT1,
HSDL1, KMT2E, KNCN, SOX11, WSB1, RUNX1T1, RP11-258C19.4, RAB8B, RTN1, ST8SIA2, BCL11A, DLX5, NFIA, CRMP1, FEZ1, ATXN7L3B, EPHA5, NOL4L, UBXN2B, DOK5, TRO, ABI2, C18orf32, RP11-556O9.4, KLHL9,
PCDHB2, FAM217B, TTC3, RUFY3, ADGRB3, MARCHF6, SOX5, MAGED4B, RPL31P58, ZNF92, SMARCE1, RP4-814D15.1, RP11-364B14.3, NAP1L3, PJA1, TUBB2B, SLC24A2, RP11-460E7.8, SETBP1, WDR47, APC, RBFOX2, KRT18P24, RAB2A, DPYSL2,
TNKS, CNTNAP2, SLC32A1, KIF3A, PAIP2, GRIA1, AC007906.1, PSPHP1, XPR1, MAPK10, ZNF138, FUT9, FOXG1, CH17-140K24.8, SLC25A14, AC019070.1, GABRA3, KIAA0408, TUBB3, GDAP1, POU3F4, RFX3, CTC-338M12.13, JPT1, INA,
VBP1, ZNF224, MPPED1, AASDHPPT, TUBB2BP1, ASCL1, ZNF300, MRFAP1L1, SRP9, ATXN10, RBSN, MSMO1, GAPDHP66, SSBP2, ADD2, AMER2, EPHA7, BTBD10, THAP9, WASF1, ZC4H2, ARRDC3, ACKR3, MAP1B, NDST4,
CCDC82, SKA2, SLC4A8, CDK5R1, PPP2R3A, AL365202.1, CLASP2, KIDINS220, CNN3, ZKSCAN2, IL1RAPL1, SHTN1, EPHA3, CHD7, NRXN3, RTN3, HNRNPDL, LNPK, FAM13C, TCF4, RP11-208G20.2, LRRC7, ATF7IP, SLC9A6, TUBB2A,
AC090774.2, DYNAP, CTD-3006G17.2, PDIK1L, MAGI2, ITFG1, SLC6A1, CDH2, MAGED1, KIFAP3, TAGLN3, SARAF, KATNBL1, PTBP2, RAB18, SOX6, ZNF484, SEPTIN7, PDE1A, TP53RK, SMARCAD1, CEP170, RC3H1, NEMF, RSPRY1,
NUDT3, ZNF415, SLC16A14, DLX6, SYT11, BEX1, ZNF708, KLHL28, RP11-453E17.4, TUBB, SERINC1, KLC1, BAZ2B, USP11, MBIP, ZNF721, DPYSL5, RPGRIP1L, HDAC2, ZDHHC15, RGS7, ZNF253, BTF3L4, BLCAP, CEP15,
HSFX1, PHF24, FXYD6, PAK5, CCDC112, DCAF13P2, FAM110B, DLX1, MYT1L, LCOR, CFL1P1, EXOC2, KLHL7, ZNF644, STAU2, GPM6B, BMERB1, HMGCS1, RP11-1070B7.3, MOB4, TAF7, ZNF573, MED17, ZEB2, BMP3,
LIN7A, BRD3, PJA2, TPGS2, ALG9, ARL2BP, DDX5, ZNF292, DNM1L, IFT81, ZSCAN26, RPL23AP94, MORF4L2, CXADR, ZFP82, OTUB2, NUDT21, TTC5, GET1, NECAP1, RP11-17M15.2, IP6K2, UBE2E3, AC000041.10, STOX2,
ZNF714, MACROH2A2, ZNF570, EID1, SLITRK1, RAB6A, CTC-421K24.1, PARP2, SCRN3, CCT4P2, MAPK8, ZNF480, EXOC5, PCDHB18P, PPFIA2, LCORL, LRRC49, CTD-2062A1.2, SVBP, RIMKLBP1, TMSB15A, NRCAM, CCDC90B, SH3BGRL, ELOVL2,
SNX6P1, OPCML, ZNF280C, UBE2V2, CSRNP3, RP11-488L18.6, ZNF184, MDGA2, HNRNPH2, AMZ2P1, FAM171B, POU3F2, GRIA4, RBM18, NAV3, DCX, SRGAP3, MYEF2, OGA, FGF13, PNMA1, TIA1, ZNF566, CDO1, UBA6
